secretory granule maturation
Rattus norvegicus, Gene Ontology annotations

Steps required to transform an immature secretory vesicle into a mature secretory vesicle. Typically proceeds through homotypic membrane fusion and membrane remodeling.

Identifier: GO:0061792
Parent terms: is a secretory granule organization; is a anatomical structure maturation
Child terms with annotated genes: dense core granule maturation (3)
Aspect: biological process
Evidence codes: IBA biological aspect of ancestor; IMP mutant phenotype; ISO sequence orthology

Genes annotated directly (2):
- Hid1 (HID1 domain containing): acts upstream of or within, ISO | involved in, IBA
- Syt4 (synaptotagmin 4): involved in, IMP PMID:16618809

Further genes annotated to more specific terms (3):
Baiap3, Ptprn, Snx19
